Set: Warsaw breakage syndrome ORPHA:280558
Species: Homo sapiens
Database: Enrichr library Orphanet Augmented 2021
Set type: genes associated with a disease
Resource: http://www.orphadata.org/

Genes (101):
RECQL4 FANCG CDT1 ARHGEF39 EXO1 CHTF18 MCM3 MCM5 ORC1 EIF3B NONO HAUS5 UHRF1 RCC2 FANCD2 TCOF1 SMPD4 DNMT1 C19orf48P MCM10 POLA2 CDC45 DBF4B TONSL NCAPD3
CDCA5 MSH5 RFC4 MCM2 CDCA3 XRCC3 RNASEH2A NUP85 NOP56 KIF22 GTSE1 AURKB PTBP1 HASPIN ZWINT KIFC1 EZH2 HROB CDCA8 DDX12P FANCA SSRP1 DDX11 PDCD11 KNTC1
MKI67 EME1 CDC20 RAD54L SNRPA TTF2 PIF1 TROAP RFWD3 TEDC2 BUB1B CENPO NCAPD2 PKMYT1 SPAG5 NUP188 CDCA7 POLD1 MCM4 SRRT CEP72 MYO19 EXOSC2 KIF18B SNRNP200
NCAPH POLE ILF3 WDR62 HJURP FANCI CCNF TICRR CHAF1A LIG1 CAD DTL TIMELESS PFAS KIF2C NOP2 GINS2 PLK1 TRAIP MCM7 NCAPG2 FOXM1 RCC1 ESPL1 MYBL2
TACC3
